Organism: Homo sapiens
Source: MSigDB 2026.2.Hs, GO biological process

Members (13):
- FMR1 (fragile X messenger ribonucleoprotein 1)
- GPR35 (G protein-coupled receptor 35)
- STAC2 (SH3 and cysteine rich domain 2)
- CALM1 (calmodulin 1)
- CRHR1 (corticotropin releasing hormone receptor 1)
- HPCA (hippocalcin)
- NIPSNAP2 (nipsnap homolog 2)
- CACNA1F (calcium voltage-gated channel subunit alpha1 F)
- STAC (SH3 and cysteine rich domain)
- CACNB3 (calcium voltage-gated channel auxiliary subunit beta 3)
- CALM3 (calmodulin 3)
- CBARP (CACN subunit beta associated regulatory protein)
- STAC3 (SH3 and cysteine rich domain 3)

Gene set: GOBP_REGULATION_OF_VOLTAGE_GATED_CALCIUM_CHANNEL_ACTIVITY
regulation of voltage-gated calcium channel activity
Exact source: GO:1901385
